Gene list: FAS pathway and Stress induction of HSP regulation(Homo sapiens)
Species: Homo sapiens
Database: Harmonizome dataset WikiPathways Pathways
Link: http://www.wikipathways.org/instance/WP314_r80438
Set type: pathway

Genes (38):
CFLAR, MAP2K4, CASP6, ARHGDIB, PARP1, HSPB1, LMNB2, MAP3K1, PRKDC, MAP3K7, IL1A, SPTAN1, CASP10, FADD, FAF1, PAK1, DAXX, FASLG, TNF, APAF1, CASP7, LMNB1, DFFB, MAPKAPK3, RIPK2,
MAPK8, LMNA, CASP9, BCL2, CASP3, MAPKAPK2, CASP8, JUN, CYCS, FAS, RB1, PAK2, DFFA
